Autoimmune lymphoproliferative syndrome
Homo sapiens, Enrichr library Rare Diseases GeneRIF Gene Lists

Set type: genes associated with a disease
Resource: https://www.ncbi.nlm.nih.gov/gene/about-generif

Genes (48):
TNFRSF13B, CASP8, SERPING1, BCL2L11, PRF1, UNC13D, EOMES, FAS, CD8B, TCN1, JAK1, NFKB1, IL10, MTOR, F5, STAT3, FASLG, XIAP, TNFSF13B, IL17F, WAS, MIR146A, FAF1, MTHFR, TNFAIP3,
STAT5B, TIMP1, HLA-DRB1, SUMO2, HLA-DQA1, HLA-DQB1, NRAS, PRKCD, SUMO1, MIR21, SH2D1A, CD8A, CTLA4, CASP10, CR2, SPP1, CREM, KRAS, MMP9, DNM1L, LRBA, IL17A, FADD
